Organism: Candidozyma auris
Source: Gene Ontology annotations
Aspect: biological process
Evidence codes: IEA electronic annotation

Genes annotated directly (2):
- CJI97_002507: acts upstream of or within, IEA
- B9J08_002517: acts upstream of or within, IEA

Further genes annotated to more specific terms (15):
B9J08_000332, B9J08_000404, B9J08_000819, B9J08_001992, B9J08_003048, B9J08_003956, B9J08_004054, B9J08_004386, B9J08_004504, B9J08_004752, B9J08_005048, B9J08_005524, CJI97_001477, CJI97_001931, CJI97_002496

GO term: mRNA transport
The directed movement of mRNA, messenger ribonucleic acid, into, out of or within a cell, or between cells, by means of some agent such as a transporter or pore.
Identifier: GO:0051028
Parent terms: is a RNA transport
Child terms with annotated genes: mRNA export from nucleus (15)
